Organism: Homo sapiens
Source: Enrichr library Metabolomics Workbench Metabolites 2022
Set type: enzymes and proteins linked to a metabolite
Resource: https://www.metabolomicsworkbench.org/

Genes (17):
PLA2G4D PLA2G4C PLA2G5 PLA2G3 PLA2G4F PLA2G2A PLA2G10 PLA2G6 PLA2G2E PLA2G2F JMJD7-PLA2G4B PLA2G1B PLB1 PLA2G4A PLA2G4B PLA2G2D PLA2G4E

Gene set: alpha-Linolenic Acid
